GO term: endocrine pancreas development
Species: Xenopus laevis
Database: Gene Ontology annotations
Description: The process whose specific outcome is the progression of the endocrine pancreas over time, from its formation to the mature structure. The endocrine pancreas is made up of islet cells that produce insulin, glucagon and somatostatin.
Identifier: GO:0031018
Parent terms: is a animal gross anatomical part developmental process; part of pancreas development; part of endocrine system development
Child terms with annotated genes: type B pancreatic cell differentiation (1); pancreatic A cell differentiation (3)
Aspect: biological process
Evidence codes: IEA electronic annotation; IMP mutant phenotype; ISS sequence or structural similarity

Genes annotated directly (6):
- rfx6.L (regulatory factor X6 L homeolog): acts upstream of or within, IEA
- pdx1.L (pancreatic and duodenal homeobox 1 L homeolog): acts upstream of or within, IEA | acts upstream of or within positive effect, IMP PMID:16751182
- insm1.L (insulinoma associated 1 L homeolog): acts upstream of or within, IMP PMID:19705447
- hnf1b.S (HNF1 homeobox B S homeolog): acts upstream of or within, ISS
- pdx1.S (pancreatic and duodenal homeobox 1 S homeolog): acts upstream of or within, IEA
- hoxb3.S (homeobox B3 S homeolog): acts upstream of or within, IEA

Further genes annotated to more specific terms (2):
- pax6.L (paired box 6 L homeolog)
- pax6.S (paired box 6 S homeolog)
